Organism: Candida parapsilosis CDC317
Source: Gene Ontology annotations
Aspect: molecular function
Evidence codes: IEA electronic annotation

Genes annotated directly (1):
- GPI7: enables, IEA

GO term: mannose-ethanolamine phosphotransferase activity
Catalysis of the transfer of ethanolamine phosphate to a mannose residue in the GPI lipid precursor.
Identifier: GO:0051377
Synonyms: addition of ethanolamine phosphate to mannose of GPI precursor; EtN-P transferase activity
Parent terms: is a phosphotransferase activity, for other substituted phosphate groups
